# carbon-carbon lyase activity

Organism: Aspergillus nidulans FGSC A4
Source: Gene Ontology annotations
Aspect: molecular function
Evidence codes: IEA electronic annotation

Catalysis of the cleavage of C-C bonds by other means than by hydrolysis or oxidation, or conversely adding a group to a double bond.

Genes annotated directly: enables, IEA (7):
- ANIA_01989 (sphinganine-1-phosphate aldolase DPL1)
- ANIA_02091 (pyridoxal phosphate-dependent decarboxylase family protein)
- ANIA_05447 (glutamate decarboxylase)
- ANIA_07278 (uncharacterized protein)
- ANIA_10214 (indolepyruvate decarboxylase family protein)
- ANIA_10299 (putative aromatic-L-amino-acid decarboxylase)
- ANIA_10619 (pyridoxal phosphate-dependent decarboxylase family protein)

Further genes annotated to more specific terms (54):
acuD, acuF, AN1503, ANIA_00050, ANIA_00387, ANIA_00502, ANIA_00910, ANIA_00919, ANIA_00947, ANIA_01767, ANIA_01888, ANIA_02118, ANIA_02334, ANIA_02733, ANIA_02875, ANIA_03601, ANIA_03626, ANIA_03701, ANIA_03805, ANIA_03846, ANIA_04305, ANIA_04772, ANIA_04913, ANIA_04979, ANIA_05273,
ANIA_05295, ANIA_05426, ANIA_05497, ANIA_05544, ANIA_06032, ANIA_06723, ANIA_07164, ANIA_07385, ANIA_07564, ANIA_07989, ANIA_08231, ANIA_08396, ANIA_09012, ANIA_09131, ANIA_09425, ANIA_10282, ANIA_10700, ANIA_10797, ANIA_11161, coq4, mclA, mvd1, orsB, pdcA, PSD2,
pyrG, trpB, trpC, trpE

Identifier: GO:0016830
Parent terms: is a lyase activity
Child terms with annotated genes: DNA photolyase activity (1); 3,4-dihydroxy-2-butanone-4-phosphate synthase activity (1); carboxy-lyase activity (31); aldehyde-lyase activity (17); oxo-acid-lyase activity (12); GTP 3',8'-cyclase activity (1)
